Organism: Homo sapiens
Source: ChEA3 tissue library, adipose
Content: genes co-expressed with the factor in samples of this tissue

Co-expressed genes (300):
SLC2A4RG, RFNG, LRP3, DPP7, GLI4, ABHD17A, CST3, SPSB3, RAB11B, UBXN6, RNPEPL1, ARL2, ZFTRAF1, ZNF768, ZFPL1, POLR2E, CLEC3B, TMEM259, PALM, DECR2, HMG20B, C16orf86, SSBP4, SOD3, RBM42,
CDK2AP2, GET4, HSPB2-C11orf52, RNF208, UCKL1, NAPA, TRIR, CPTP, GAS2L1, BTBD2, SIGIRR, GIPC1, SF3A2, GTPBP6, MAF1, POLR2L, MCRIP1, TMUB1, GNPTG, DDAH2, ARL8A, TMEM175, GPX1, ZDHHC8, LZTS2,
IRX2-DT, H1-10, MAP1LC3A, KIFC2, RALY, SDR39U1, CTBP1, TSPAN4, CCDC106, MRPL41, FBXW5, TSR3, PRR14, AGPAT2, MAP3K10, KIAA2013, TOLLIP, PACS2, NPEPL1, PLEKHF1, ZNF524, NOXA1, CFD, HSPB1, BAD,
TLE5, GRINA, NR1H2, RHOT2, C1orf35, FRS3, NAGLU, ARRDC1, PNPLA2, PIGQ, FAM89B, PARP10, ZNF865, RRAS, C1orf159, USF2, C1QTNF4, CHADL, DUS1L, CCDC124, TLE2, LZTR1, MRPL38, INPP5E, ZBTB7B,
CYB5R3, PPP1R16A, LIME1, RANBP3, IDUA, FAAP20, PAXX, STRN4, FAM174C, ATG4B, NME4, LRFN4, NDUFB7, INF2, PPDPF, NPDC1, NME3, SLC75A1, MIIP, ASPSCR1, ATP5F1D, MADCAM1, IKBKG, MIB2, EGLN2,
WFS1, NHERF2, ZGPAT, PPP1R12C, MOSPD3, ACBD4, NDUFA11, SYCE1L, LYL1, FAM50B, CDC37, STUB1, TNIP2, TRMT61A, MOB2, VEGFB, RABL6, SLC38A10, TRMT2A, TESK1, ACD, TP53I13, IGSF8, RTL8C, GSDMD,
TRAPPC6A, PLAC9, GPS1, CCS, UBAC1, REPIN1, METTL26, SAMD1, SCAND1, MARCHF2, NAGPA, SH3GLB2, CITED4, UBE2J2, VPS28, GPAA1, BOK, MXD4, HDAC10, TCEA2, MRPL43, VWA1, ALDH16A1, MBD3, TMEM143,
FBXL15, MTA1, ABCD1, UNC93B1, SIX5, ARSA, WIZ, CYGB, TNK2, LMF2, RNASEK, COL18A1, SIVA1, SAP25, OCEL1, ARHGDIA, GPX4, RILP, FASTK, TBC1D17, NELFA, CDC42EP1, TRIM47, MAP3K11, ARHGEF40,
TAF10, AURKAIP1, LOC440461, CORO1B, YPEL3, LIPE, AKT1S1, MYL5, SSNA1, TUSC1, FKBP8, PNKP, TELO2, H2AJ, DGAT1, TSPO, RARRES2, WRAP73, PIDD1, CYBA, TNFRSF18, CACTIN, CRIP2, CUEDC1, CKB,
MXRA8, FLOT1, PFKL, PIN1, FAM234A, PIM3, NUCB1, ALKBH7, RPS19BP1, MZT2B, ADM5, LRP5, DGKZ, RP4-583P15.15, FCGRT, MED16, CLCN7, RPS28, CRAT, CROCC, RTL8A, AVP, SCNN1D, FLYWCH1, TNFSF12,
E4F1, TMEM11, CHMP1A, SYNGR2, JUND, DNAJB2, AXIN1, DVL1, PARP3, CAVIN3, DMPK, PEX10, ZNF511, PHLDA3, FBXL6, MRPL34, INTS15, POLRMT, HPS1, BCAM, NT5C, NDUFS8, YIPF2, ARAF, MMP24OS,
DPM3, NELFB, SHARPIN, KANK3, INTS11, BBLN, CDC34, STK11, JMJD8, RAB3IL1, CPLX1, CDPF1, B4GALT2, PKN1, PIGZ, SLC25A6, CRTC1, MRPS26, MICOS13, MMP15, QTRT1, CIMAP1B, SSH3, EGFL7, IRF2BP1

Transcription factor: ZNF358 (zinc finger protein 358)
